Organism: Mus musculus
Source: CellMarker 2.0
Tissue: Kidney
Condition: normal

Marker genes (1):
- Rasip1 (Ras interacting protein 1): experiment (PMID 31015462)

Cell type: Endothelial of Henle, Kidney
Papers: Sex-specific and pleiotropic effects underlying kidney function identified from GWAS meta-analysis. Nature communications 2019 (PMID 31015462)
